GO term: serine O-acyltransferase activity
Species: Macaca mulatta
Database: Gene Ontology annotations
Description: Catalysis of the reaction: a fatty acyl-CoA + L-seryl-[protein] = CoA + O-fatty acyl-L-seryl-[protein].
Identifier: GO:0016412
Parent terms: is a acyltransferase activity, transferring groups other than amino-acyl groups
Aspect: molecular function
Evidence codes: IBA biological aspect of ancestor; IEA electronic annotation

Genes annotated directly (1):
- A0A5F7ZAC5: enables, IBA; IEA
